Organism: Homo sapiens
Source: Enrichr library Rare Diseases GeneRIF Gene Lists
Set type: genes associated with a disease
Resource: https://www.ncbi.nlm.nih.gov/gene/about-generif

Genes (31):
- OXSR1 (oxidative stress responsive kinase 1)
- SLC12A2 (solute carrier family 12 member 2)
- CLDN4 (claudin 4)
- PRKACA (protein kinase cAMP-activated catalytic subunit alpha)
- SYTL5 (synaptotagmin like 5)
- KCNK2 (potassium two pore domain channel subfamily K member 2)
- KCNK5 (potassium two pore domain channel subfamily K member 5)
- KCNJ1 (potassium inwardly rectifying channel subfamily J member 1)
- KCNMA1 (potassium calcium-activated channel subfamily M alpha 1)
- CFTR (CF transmembrane conductance regulator)
- FLNA (filamin A)
- KLHL2 (kelch like family member 2)
- RAB27A (RAB27A, member RAS oncogene family)
- SQSTM1 (sequestosome 1)
- WNK3 (WNK lysine deficient protein kinase 3)
- STK39 (serine/threonine kinase 39)
- WNK4 (WNK lysine deficient protein kinase 4)
- KCNK6 (potassium two pore domain channel subfamily K member 6)
- AKT1 (AKT serine/threonine kinase 1)
- KLHL3 (kelch like family member 3)
- SCNN1B (sodium channel epithelial 1 subunit beta)
- CA12 (carbonic anhydrase 12)
- SCNN1A (sodium channel epithelial 1 subunit alpha)
- CUL3 (cullin 3)
- SGK1 (serum/glucocorticoid regulated kinase 1)
- SLC12A3 (solute carrier family 12 member 3)
- KCNK1 (potassium two pore domain channel subfamily K member 1)
- UNC13D (unc-13 homolog D)
- NR3C2 (nuclear receptor subfamily 3 group C member 2)
- SCNN1G (sodium channel epithelial 1 subunit gamma)
- WNK1 (WNK lysine deficient protein kinase 1)

Gene list: Pseudohypoaldosteronism type 2
